# PMC11356930__F2

Organism: Homo sapiens
Source: Harmonizome dataset PFOCR Pathway Figure Associations 2024
Set type: pathway
Association: protein-pathway associations extracted from figures in published literature
Measurement: association by literature curation

MEHTCMPs on the signaling pathway of TLRs (Pathway Figure Optical Character Recognition, )

Genes (8):
- CD14 (CD14 molecule)
- IRAK1 (interleukin 1 receptor associated kinase 1)
- MYD88 (MYD88 innate immune signal transduction adaptor)
- PSG1 (pregnancy specific beta-1-glycoprotein 1)
- TLR2 (toll like receptor 2)
- TLR4 (toll like receptor 4)
- TLR6 (toll like receptor 6)
- TRAF6 (TNF receptor associated factor 6)

Study: PMC11356930
Link: https://pfocr.wikipathways.org/figures/PMC11356930__F2.html
